phosphatidylinositol bisphosphate binding (GO:1902936)
Saccharomyces cerevisiae, YeastEnrichr library GO Molecular Function 2018

Set type: genes annotated to a Gene Ontology molecular function

Genes (25):
- ARC1 (Arc1p)
- ATG18 (phosphoinositide binding protein ATG18)
- ATG21 (Atg21p)
- AVO1 (Avo1p)
- EGD2 (Egd2p)
- ENT3 (Ent3p)
- ENT5 (Ent5p)
- EXO70 (GTP-Rho binding exocyst subunit EXO70)
- GIC2 (Gic2p)
- HSV2 (phosphatidylinositol-3,5-bisphosphate binding protein HSV2)
- KCC4 (serine/threonine protein kinase)
- KES1 (oxysterol-binding protein KES1)
- OPY1 (Opy1p)
- OSH6 (oxysterol-binding protein OSH6)
- PFY1 (profilin)
- PMP3 (Pmp3p)
- RGD1 (GTPase-activating protein RGD1)
- ROM2 (Rho family guanine nucleotide exchange factor ROM2)
- SEC3 (GTP-Rho binding exocyst subunit SEC3)
- SLA2 (Sla2p)
- SLM1 (phosphatidylinositol 4,5-bisphosphate-binding protein)
- SPO20 (Spo20p)
- SSO1 (syntaxin)
- STE5 (Ste5p)
- TUP1 (chromatin-silencing transcriptional regulator TUP1)
